GO term: regulation of cell motility
Species: Bos taurus
Database: Gene Ontology annotations
Description: Any process that modulates the frequency, rate or extent of cell motility.
Identifier: GO:2000145
Synonyms: regulation of cell locomotion; regulation of movement of a cell
Parent terms: is a regulation of locomotion; is a regulation of cellular process
Regulates: regulates cell motility
Child terms with annotated genes: regulation of cell migration (480); regulation of cilium-dependent cell motility (21); negative regulation of cell motility (134); positive regulation of cell motility (293)
Aspect: biological process
Further genes annotated only to more specific terms: 509
Evidence codes: IBA biological aspect of ancestor; IEA electronic annotation; ISS sequence or structural similarity

Genes annotated directly (3):
- PEAK1 (pseudopodium enriched atypical kinase 1): involved in, IBA
- PEAK3 (PEAK family member 3): involved in, IBA
- PKN1 (protein kinase N1): involved in, ISS

Genes annotated directly: involved in, IEA (7):
ABL2, ARHGAP18, CADM4, CCDC125, CRK, IGSF8, INPP5F
